# HDAC8 (histone deacetylase 8)

Organism: Homo sapiens
Source: ChIP-Atlas target genes
Method: ChIP-seq peaks within 1 kb of the transcription start site, averaged over public experiments; at most 1,000 genes are listed

Genes ranked by mean peak score (946):
ZNF595, OPLAH, NDUFAB1, TSLIG1, RBBP4, UBE3C, LZTR1, ATP5F1E, HDAC8, ZSCAN31, MTRNR2L9, RIN3, RGPD2, RGPD1, SFT2D2, VPS29, RAD9B, NPAS4, TYW2, UTP11, DHX40, MTRNR2L10, SEC24C, UNK, STRIP1,
IMPACT, CLPX, SRRM2, LSM10, MTRNR2L2, CCDC124, NUP214, NADK2, ERAP1, MTRNR2L8, TMED1, UHMK1, ZAP70, NAGLU, DYNC2I2, KHSRP, THAP7, FEM1A, PPFIA4, MTRNR2L1, PCBP1, ZCCHC7, UFD1, CDC45, PPP5D1P,
PMS2, CALM3, AIMP2, SPG11, MTRNR2L6, HTR5A, CHD4, SLC25A6, ARID4A, RRP1B, HSF2BP, MAPK1, GTPBP2, P4HB, MPND, LEMD2, RTL10, HNRNPH1, GNB1L, DYNLT4, BTBD19, KIF2A, PPIL2, SMDT1, SYF2,
FNBP4, RNF130, NAPEPLD, SPATC1L, MRPL40, HIRA, AGPS, C1orf174, KAT5, LTV1, STK40, CDK5RAP2, OR8G2P, HLCS, DNAJC11, CXXC1, BEST1, TMEM187, HCFC1, TCERG1, SEC14L1, NFYC, SNAP29, PI4KA, TPGS1,
EIF2D, ADGRG3, TOLLIP, NUP205, MRPL27, EME1, SKIC2, NELFE, POLE4, CENPS-CORT, CENPS, C1orf74, DGCR8, SRSF6, GCN1, NSD2, SUMO2, SUMO3, CCDC174, PAFAH2, BAG6, RPF1, GABPA, ATP5PF, TBX6,
DOLPP1, ZSCAN22, PRAME, TXLNA, RBBP5, CDK5RAP3, TMEM116, ERP29, WTAP, SOD2, GAGE2C, GAGE2B, GAGE2A, VARS1, SNF8, MMACHC, CCDC163, TARBP2, DDX17, DHDDS, NCOA5, MTR, MBD6, PDE12, STK25,
SDF2L1, DDX50, CPQ, CARD8, TSEN15, PLEKHF2, PHF12, TNXB, CCDC137, AIP, GPN3, FAM216A, RPS13, NDUFS7, EVI5, SRSF1, EIF4G3, BCLAF1, KLHL21, EZR, DNA2, SLC16A1, CNOT2, SRRT, ZNF614,
POLR2J3, H2BC12, H2AC12, PTBP1, HIKESHI, TRMT2A, RANBP1, CLPB, ABCA3, REPIN1, KRIT1, GSTA4, CSTF3, ANKIB1, AGBL3, E2F6, TCF25, ENO1, RBM14-RBM4, RBM14, ADNP, KDM3A, DFFA, HERPUD1, CDKN2C,
AKR1A1, CCDC90B, NRBF2, SLC33A1, LARP1, WSB1, RPS14, WASHC2C, RPL31, RAB11A, BANP, FBXO4, FBXL19, TEX14, SSBP1, RAD51C, GORAB, RPS20, MGA, RBM15, ESYT2, DIP2A, PRPSAP1, P2RX6, DCPS,
PIGW, MYO19, SCYL3, YEATS4, SEH1L, NUDCD3, CASC3, MED23, RAD50, MPC2, DCAF6, GTF2H4, DDX23, TTC39A, RPP25, PPP1R12B, TFPT, RPS26, PRPF31, POU2F1, ZNF74, SLC7A5, NUF2, EBAG9, ZNF524,
WDPCP, MDH1, FIZ1, TMEM191B, SYCE2, FASN, UBE3B, ZNG1E, ZNG1C, TRMO, HM13, UBE2G2, PRKRA, PJVK, MRPL33, FBXL5, HACD2, CYB5R4, CRCP, TRAPPC3, CALR3, C19orf44, SNX27, DUS3L, WHR1,
RPS8, NBPF1, MRPS33, HERC1, DXO, CDK4, SFSWAP, CHMP4B, ZNF484, ZNF280D, GTF2IRD1, THAP9, SEC31A, RNF220, GOLGA3, TMEM185B, LRP2BP, CRKL, ANKRD37, TOR1AIP1, SRP19, DUSP12, DHPS, ZNF408, SUPT7L,
SLC4A1AP, CNTRL, C5, ARHGAP1, UBE2D2, RPL37, NFE2L1, FOXK2, IFRD2, SRCAP, SLC25A51, POMK, LOC730183, IBA57, ATL3, TP53I3, ARFGAP3, SLC39A9, ERH, ERCC6L2, CNOT1, TPRKB, TOP3B, SETMAR, FASTKD1,
PPIH, ITGB3BP, EFCAB7, TSLIG2, ZNF274, BLOC1S4, B3GALNT2, ZNF621, PTPMT1, CELF1, RIMOC1, USF1, EXD2, EIF3B, PWP2, METTL2B, LOC102724159, EXOSC3, C2orf42, ACCS, ZNF425, ZNF398, TM2D1, TCAIM, MLH1,
LRRC61, EPM2AIP1, ACTR3C, UQCRH, TRPC4AP, LRRC41, COQ8A, CABIN1, ASF1B, USP31, LSM14A, GNL2, DYNC2I1, CWC25, CMTM3, C6orf89, BROX, BMP8B, AIDA, USP48, UQCC1, RPL10A, CCAR2, ZNF300, TRUB2,
STAT3, GINS3, DPAGT1, COQ4, TRNAU1AP, PSMD3, PBLD, IMPA2, HNRNPH3, PIH1D2, NKAPD1, DAZAP1, VPS52, TNPO3, THUMPD3, RPS18, PSMD7, NOP14, GRK4, AURKAIP1, TIMM13, IPO13, BICD2, NME1-NME2, NME1,
AIM2, TP53BP2, TM9SF4, STOM, SGTA, RPL5, IFT56, TFCP2, MTRNR2L3, IFNAR1, THYN1, NRDE2, BBLN, ACAD8, MRPL20, TBC1D19, RBM12, MYL12A, CPNE1, ZNF583, PIK3R3, GFUS, BAZ1B, SND1, PRMT3,
MPI, MCM9, HLTF, CSTF2T, ARL2, USP47, TTC33, MRPL42, LUC7L2, FMC1-LUC7L2, FMC1, ZNF239, SIRT4, PRORP, PPP2R3C, NEK9, METTL8, GSK3A, DLGAP4, DCAF17, AAR2, SCAND3, TCEA2, SLC35B4, L3HYPDH,
JKAMP, H4C11, GORASP2, SF3A2, RNF138, RBM28, PLEKHJ1, NUP107, SLC33A2, KMT2E, HECTD1, FCSK, UBE2L3, SP1, SNX12, SNRPE, SBNO1, HEMK2, ZYG11A, ZNF529, ZCWPW2, UBE2E3, PIGZ, NOL7, AZI2,
ACBD6, PRKCSH, NR3C1, FANCD2, ODAD3, CLCN7, CFAP20, ZSCAN12, ZNF77, ZNF565, ZNF146, YTHDF2, SMG7, PAQR7, MED15, LSG1, GPD1L, TSNAXIP1, TMEM186, SLC25A45, RANBP10, PPAT, PMM2, PAICS, NMNAT1,
LZIC, ZNF292, RNF32, NDUFS4, MORN2, GCFC2, EIF1AD, DHX57, CUL5, BANF1, SLC66A1, KPNA5, AKR7A2, AFG3L2, VMA21, PPP6C, PAXBP1, PARG, LRRC8B, ELAPOR2, CDK11A, ZNF628, TIGD6, PAK4, MEAF6,
HMGXB3, CS, COG7, ZBTB45, SLC35E2A, P4HA1, LARP1B, USP16, UQCC2, UCKL1, SF3A3, MRPL53, IP6K1, INO80B, DUS2, DDX28, ZSCAN32, ZNF180, ZNF174, PSMD5, MRTO4, FBXW11, FAAP20, EMC1, DEPDC1B,
ADK, ZNF598, ZNF589, ZNF226, YBEY, TRMT10A, TMEM204, PRCC, NR1H3, MTTP, MCM3AP, INO80C, CBX4, CFAP418, AMZ2, ACP2, ZNF487, ZFYVE19, STAM2, MPDU1, MARCHF7, LOC100996842, LAMTOR1, KLHL20, KDM1A,
DNAJC17, BAX, ACVR2A, TMEM248, PDE7A, IBTK, IARS1, FUCA2, DR1, DNAJA2, ZNF181, UBAP2L, TRPM7, TMEM168, SAYSD1, REXO4, PNPLA6, MAPKAP1, CCDC97, LTAP1, TIPARP, DRC8, TEX30, RTEL1, LDHA,
KMT2A, CYREN, ARPP19, SUPT5H, SMIM11B, SMIM11, RAD52, PHF10, KLHL18, KIF9, COX16, ALG13, RBM18, RALBP1, PPP2R3B, NAA60, MRRF, MRPS31, GALK2, COPS2, CHEK1, CCDC59, AP3B2, RCCD1, RANBP2,
PUM1, PRDX1, NELFA, NBN, EEF1AKMT4-ECE2, EEF1AKMT4, BRD2, BMS1, ALG3, SOX6, SARS2, PEX3, PDCD6IP, MRPS12, MFAP3, JMJD1C, GDI2, FAM114A2, C11orf58, ADAT2, ZNF140, STX4, COXFA4, BRWD1, ZNF280A,
VPS26B, RPS6KC1, NCAPD3, MRPL4, INKA2, HNRNPUL1, GTF3C6, DDX20, CDKN1C, BORCS7, SLC27A4, MST1, DMRTB1, CCRL2, ARIH1, ACYP2, ZBTB35, VPS26C, SESN2, RNPS1, NCOA7, HSPA9, HES4, GABPB1, UCP2,
RPP14, PWP1, MTCH1, HTD2, CALM2, BCL2L13, ZNF79, SRSF4, SLC35E2B, SCNM1, PPIF, MSL2, LYSMD1, GAPVD1, CNIH1, PXT1, MRPL16, KCTD20, CFAP107, AZIN1, TARDBP, RNF6, RABGEF1, POP7, PMPCB,
METTL9, KCTD5, RBM12B, PPP6R1, EPC1, ZNF185, VEZT, RBM8A, NDUFB2, LARS1, FGD6, CALCOCO1, ZNF436, SUPT3H, NMT1, FCHSD2, FBXO42, FAM3C, DCAKD, CYP51A1, ZNF580, SMIM15, RPA2, GTF3C2, CLTC,
CENPN, ZNF497, TIPRL, RBM45, LTA4H, LRPPRC, DERL1, CLSPN, ACBD5, MCRS1, MBTPS1, CLK4, CAND1, BCAP29, THEM4, TCAF2, SLC25A13, SHLD1, RIMBP3, RIC8B, RBM7, PMVK, PDSS2, LRIG2, INO80,
EIF3CL, EIF3C, DDX21, CDC42BPA, CALCOCO2, C11orf71, ARHGDIA, AP5S1, URGCP, UBE2Q1, UBE2D4, TMEM39B, PTTG1IP, GOSR1, ZNF644, UVSSA, SCAMP4, RPTOR, MATCAP1, GTF2H2C_2, GTF2H2, POFUT4, DNAJC28, ALDOC, ADAT3,
ZNF570, ZNF569, ZNF250, TOMM20, TAF12, PPP2R1A, PPM1G, PAGR1, MANBAL, DPY19L4, CDK12, CC2D1A, BRME1, ATAD3A, ZNF432, PRR14, MRPL1, IQSEC3, HIRIP3, DDX46, ARMH3, AREG, ZWINT, WDTC1, TMCO1,
SYNJ1, STXBP3, SQSTM1, RIF1, NUCKS1, NFU1, GTF2IRD2B, KICS2, TIPIN, NFE2L2, NCAM2, USP9X, TIMM9, SH3BGR, SDHAF1, PLK3, MGRN1, LCA5L, KIAA0586, GINM1, ZNF268, ZNF573, UBR4, SUPV3L1, SCAND1,
EFR3A, XPC, SACM1L, RFX3, RFC2, METTL26, LSM3, EIF5, ZNF593, ZNF200, SPCS1, SLC25A32, NVL, MR1, IMP4, GLT8D1, GABPB2, EXO1, DNAJC16, DCAF13, VMA22, C1orf232, TSG101, TMEM191C, SF3B5,
PDE4C, NUP85, MESP2, LAMTOR5, GALM, EIF3F, CCNL1, ZNF429, STT3B, KMT2B, ZMPSTE24, VPS54, TRIM45, RPL11, XTBD1, RPLP2, RIPK1, NADK, DNAJA3, ZNF76, UBE2J1, SREK1, NEK2, DLD, DDOST,
ASB15, ABCB8, ADO, ZNF576, UBP1, SMN2, SMN1, RWDD1, PSMB5, PNISR, IRGQ, CEP350, SLC7A6OS, PRMT7, MRPS35, KATNB1, IPO7, ARMC5, TGFBRAP1, SLC35D1, DDX1, COX7A2, ZNF473, VRK3, SRD5A3,
NOL8, MAN2C1, CENPP, ZNF740, GTF3C4, DDX31, CSAD, PARP1, HSPA1B, FGGY, SACK1H, ZNF383, URB1, RPS27, LATS1, FNTB, ANKRD36B, ZBTB6, METTL3, H4C4, ZNG1F, AGO3, ZNF212, SLC5A6, SLC38A1,
MYNN, KLC1, ATRAID, ATP6V1H, KIFBP, HBS1L, TPR, ODR4, DHX8, CNPY3, MTF2, B4GALNT1, APOC1, GPR137, KIAA1191, USP3, TUFM, SH2B1, MVD, CACYBP, TRMT61B
